Charcot-Marie-Tooth disease dominant intermediate A
Xenopus laevis, Alliance of Genome Resources disease annotations

A Charcot-Marie-Tooth disease intermediate type that has material basis in variation in the region 10q24.1-q25.1.

Identifier: DOID:0110202
Synonyms: autosomal dominant intermediate Charcot-Marie-Tooth disease type A; axonal Charcot-Marie-Tooth disease, type 2GG; Charcot-Marie-Tooth neuropathy, dominant intermediate A; Charcot-Marie-Tooth neuropathy, type 2GG; CMT2GG; CMTDIA
Parent terms: is a Charcot-Marie-Tooth disease intermediate type; is a autosomal dominant disease
Evidence codes: IEA electronic annotation

Associated genes (2):
- gbf1.L (golgi brefeldin A resistant guanine nucleotide exchange factor 1 L homeolog): implicated via orthology, IEA based on GBF1 (Hsa)
- gbf1.S (golgi brefeldin A resistant guanine nucleotide exchange factor 1 S homeolog): implicated via orthology, IEA based on GBF1 (Hsa)
